# Pseudohypoaldosteronism type 1 autosomal dominant

Organism: Homo sapiens
Source: Enrichr library Rare Diseases AutoRIF ARCHS4 Predictions
Set type: genes associated with a disease
Resource: https://amp.pharm.mssm.edu/geneshot/

Genes (200):
ABCC3, ACVR1B, ADCY6, ADH1C, AFDN, AGFG2, AHCYL2, ALDH4A1, ANXA4, AQP2, ARFGEF2, ARHGAP35, ARHGEF10L, ARHGEF12, ARHGEF16, ARHGEF34P, ARHGEF37, ARHGEF5, ATP1A1, ATP2C2, ATP6V0A4, ATP8B1, B3GNT3, B4GALNT3, BAIAP2L1,
BCAM, BHMT, BICDL2, BRPF3, C1orf116, C4A, C4B, C7, C9orf152, CAMSAP3, CAPN5, CDC42BPB, CDC42BPG, CDC50B, CDH1, CDH16, CDS1, CEACAM1, CEACAM5, CEACAM7, CEP170B, CFB, CGN, CLCA4, CLCNKA,
CLCNKB, CLDN23, CLDN7, CLDN8, CLMN, CLUH, CMTM4, CNNM4, COBL, COBLL1, CTNNA1, CTNND1, CYS1, DAB2IP, DSG2, DSP, ECHDC2, EGF, EHF, ELF3, ELMO3, ENTPD5, EPB41L4B, EPCAM, EPHX1,
EPS8L2, ERBB3, ESRP2, F11R, FABP1, FAM3D, FCGBP, FOXP4, FUT3, FXYD3, GNA11, GOLM1, GPX2, HDLBP, HGD, HNF4A, HPN, HSD11B2, JUP, KCNJ1, KCNJ16, KIAA1217, KIAA1671, KLF5, KRT20,
LAD1, LGALS4, LMTK2, LRP5, LSR, MAL2, MICAL3, MINK1, MMP15, MST1, MST1L, MST1R, MTUS1, MUC15, MUC20, MUC4, MYH14, MYO1D, MYO5B, NAT8, NFE2L1, NHSL3, NUDT4, NXPE4, OSBP,
PATJ, PCDH1, PCK1, PIGR, PKHD1, PKP3, PKP4, PLEKHA7, PLEKHG6, PLXNB1, PLXNB2, POF1B, POR, PPL, PRR15, PRR15L, PRSS8, PTH1R, PTPN3, PTPRF, PTPRH, RAB17, RAB25, RAP1GAP, RBM47,
RRBP1, SACK1E, SACK1H, SCNN1A, SELENOP, SEMA4G, SERINC2, SERPINA3, SERPINA5, SH3D19, SH3GLB2, SHROOM3, SLC12A1, SLC17A4, SLC22A12, SLC22A23, SLC22A6, SLC22A8, SLC26A2, SLC26A3, SLC34A1, SLC44A4, SLC4A4, SLC60A1, SLC9A3,
SOWAHB, SPINT1, SPTBN1, ST14, ST6GALNAC1, TBC1D8, TFCP2L1, TJP2, TJP3, TMC4, TMEM45B, TMEM54, TMEM63B, TMEM72, TMPRSS2, TMT1A, TSPAN1, TSPAN8, UMOD, USH1C, VSIG2, VWA1, WFS1, WWC1, ZNF664
